Organism: Homo sapiens
Source: miEAA, miRTarBase mature

microRNAs (6):
- hsa-miR-1226-3p
- hsa-miR-1296-5p
- hsa-miR-24-3p
- hsa-miR-26b-5p
- hsa-miR-320a-3p
- hsa-miR-615-3p

microRNA set: PAF1
